Organism: Rattus norvegicus
Source: Rat Genome Database disease ontology annotations
Evidence codes: IEP expression pattern; ISO sequence orthology

Genes annotated directly (17):
- Il6 (interleukin 6): ISO from CTD PMID:16284884
- Slc26a6 (solute carrier family 26 member 6): ISO from ClinVar PMID:25741868
- Slc26a1 (solute carrier family 26 member 1): ISO from CTD PMID:20160351
- Xdh (xanthine dehydrogenase): IEP PMID:26241473
- Slc34a3 (solute carrier family 34 member 3): ISO from ClinVar PMID:16358214
- Runx2 (RUNX family transcription factor 2): IEP PMID:26122267
- Syt1 (synaptotagmin 1): ISO from ClinVar PMID:25741868
- Neurog3 (neurogenin 3): ISO from ClinVar PMID:25741868
- Rap1a (RAP1A, member of RAS oncogene family): IEP PMID:23091645
- Nfkb1 (nuclear factor kappa B subunit 1): ISO from CTD PMID:16284884
- Agxt (alanine--glyoxylate aminotransferase): ISO from ClinVar PMID:10453743; ISO PMID:2039493; ISO PMID:8101040
- Aire (autoimmune regulator): ISO from ClinVar PMID:25741868
- Ccl5 (C-C motif chemokine ligand 5): IEP PMID:16284884; ISO from CTD PMID:16284884
- Ccl2 (C-C motif chemokine ligand 2): ISO from CTD PMID:16284884
- Col3a1 (collagen type III alpha 1 chain): ISO from ClinVar PMID:19344236
- Slc34a1 (solute carrier family 34 member 1): ISO from ClinVar PMID:17576681
- Slc26a7 (solute carrier family 26 member 7): ISO from ClinVar PMID:25741868

Further genes annotated to more specific terms (4):
- Gpt (glutamic--pyruvic transaminase)
- Grhpr (glyoxylate and hydroxypyruvate reductase)
- Hoga1 (4-hydroxy-2-oxoglutarate aldolase 1)
- Mocos (molybdenum cofactor sulfurase)

Disease: Hyperoxaluria
Excretion of an excessive amount of OXALATES in the urine.
Identifier: DOID:9004912
Synonyms: oxalosis; oxaluria
Parent terms: is a kidney disease
Child terms with annotated genes: primary hyperoxaluria (5)
